# thigmotaxis

Organism: Mus musculus
Source: Gene Ontology annotations
Aspect: biological process
Evidence codes: IEA electronic annotation; IMP mutant phenotype; ISO sequence orthology; ISS sequence or structural similarity

The directed movement of an organism along a spatial gradient of mechanical contact with solid surfaces, typically manifested as a preference for maintaining proximity to walls, edges, or boundaries.

Genes annotated directly (4):
- Ep300 (E1A binding protein p300): involved in, IMP PMID:19822209
- Id2 (inhibitor of DNA binding 2): acts upstream of or within, IMP PMID:23264561
- Nlgn2 (neuroligin 2): involved in, ISS; ISO; IEA
- Scn11a (sodium channel, voltage-gated, type XI, alpha): involved in, IMP PMID:31534133

Identifier: GO:0001966
Synonyms: taxis in response to touch stimulus
Parent terms: is a behavior
